Disease: Adult type dermatomyositis
Species: Homo sapiens
Database: DisGeNET, all sources
UMLS: C0221056
Class: Disease or Syndrome

Score 0.3 or more (6):
- TNF (tumor necrosis factor)
- IL1B (interleukin 1 beta)
- C2 (complement C2)
- C9 (complement C9)
- HLA-B (major histocompatibility complex, class I, B)
- IL1A (interleukin 1 alpha)

Score 0.1 to 0.3 (3):
HLA-DRB1 TRIM33 IFIH1

Score below 0.1, mostly text-mined (209):
IFNA1, IFNA13, PLAAT4, IFNB1, TRIM21, MORC3, IL2, RIGI, FOXP3, ROBO3, IFNG, IL6, IL17A, VEGFA, NT5C1A, RBM45, ACR, BLK, CD40LG, CHI3L1, CRP, DMD, HLA-DPB1, HLA-DQA1, IFN1@,
IL2RA, IL4, IL10, IL18, CXCL10, ISG20, MBL2, MUC1, RIEG2, CCL2, TGFB1, TLR3, TLR4, TP53, TRIM24, CD163, RBM14, TNFSF13B, PUF60, CABIN1, SMUG1, KANK2, CACYBP, DCPS, IL22,
SLURP1, IL21, FSD1, FAM167A, FSD1L, TP53INP1, TSACC, CLEC4C, IL31, RBM14-RBM4, ACTB, ACTN3, ALB, ALOX5, ANG, AOC2, ATP5F1E, BCL6, CAMP, CASP1, CASP6, MS4A1, CD28, CD34, CD40,
CD44, CHIT1, CCR7, CPN1, CCN2, CTLA4, CTSG, CTSL, DAG1, ACE, DNASE1L3, ELANE, ERBB3, FABP3, FCGR3A, IFI6, GARS1, CXCR3, GTF2H1, GZMB, HGF, HLA-A, HLA-C, HPRT1, HSPD1,
CCN1, IL6ST, IL15, IRF4, KARS1, LGALS3, MB, MECP2, MEFV, MMP1, MMP8, MMP9, MPO, MRC1, MX1, MYH2, NOS2, PDCD1, PIP, PKM, PLCL1, PMS1, POMC, SRGN, PRKCA,
PRKCB, PTGS1, PTGS2, RIT2, S100A11, S100B, CCL17, CCL21, CXCL11, SFPQ, FSCN1, SOAT1, SOD1, SPP1, STAT1, STAT3, STAT5B, ADAM17, TRBV20OR9-2, TERT, TGM2, TIMP1, TNFRSF1B, TPO, TTN,
TYK2, VDR, BEST1, CXCR4, DYSF, AOC3, TNFSF12, SQSTM1, EIF2B5, MBD2, SOCS3, ISG15, TRIM28, KHDRBS1, NFAT5, LILRB1, KDELR1, BTG3, USP18, SYNM, ANGPTL2, NUP62, PTPN22, AGO2, CD274,
CD207, IL21R, DCTN4, HSPA14, HERC5, CKLF, TLR7, RTRAF, TLR9, KRT20, NECAP2, IGAN1, ANKRD55, MCHR2, UCN2, ATP5IF1, PRRT2, NLRP3, RMI2, IL31RA, GLIS3, H19, STING1, MIR200C, MIR206,
MIR223, TNFSF12-TNFSF13, MIR133B, WG, MIR146B, MIR193B, LOC654780, POTEF, CCR2
